Compound: ATOVAQUONE
Species: Homo sapiens
Database: DSigDB
Evidence: PubChem bioassay activity

Targets (8):
- MDM4 (MDM4 regulator of p53)
- GMNN (geminin DNA replication inhibitor): Potency 0.0326 uM
- AHR (aryl hydrocarbon receptor): AhR Potency (uM) 2.44718 uM; Potency 4.0303 uM
- MDM2 (MDM2 proto-oncogene)
- CYP2C9 (cytochrome P450 family 2 subfamily C member 9): Potency 1.9953 uM
- PPARD (peroxisome proliferator activated receptor delta)
- NFE2L2 (NFE2 like bZIP transcription factor 2): Potency 6.6819 uM; Ratio Potency (uM) 6.6819 uM
- TDP1 (tyrosyl-DNA phosphodiesterase 1): Potency 2.3109 uM
